Set: cutaneous
Species: Homo sapiens
Database: Harmonizome dataset GeneRIF Biological Term Annotations
Set type: biological term
Association: gene-biological term associations from literature-supported statements describing functions of genes
Measurement: association by literature curation

Genes (465):
FOXP3 BECN1 MCM4 GDF15 IL33 GC HAS2 RET KRT5 CDK4 ICOS ASIP ETS1 MLH1 MTOR TACR1 CFTR MAP1LC3A IL6ST ATOH1 MAPK3 CD209 IFNB1 CCN3 CXCL8
PLIN2 NPY POMC CDKN1C CCL26 PTTG1 MEN1 XRCC1 RORC NTSR1 ACO1 COL1A1 CASP8 RUVBL1 TFE3 PARP1 IDO1 PSENEN FHIT CXCL10 MIR150 NOS2 MIF H4C16 ASIC3
ADA CYP27A1 ADORA2A MALT1 TLR9 IFNA1 BRMS1 SPHK1 LAMC1 CNR2 SPANXC SOX10 TNF LTA DBF4 MLANA AOC3 TTR CNR1 ATM FAS SLC11A1 EWSR1 SLC18A3 IFN1@
AXL DMKN NCR1 PTPRG MIR361 TNFSF10 CRIPTO CTSG IFNG MUC1 DSG2 MKNK1 IL20 VWF GCSAM PDGFRA ACVRL1 ASIC1 HIF1A NF1 SYP CYP2C9 GSTT1 CFLAR LAMA5
ALK FH CDH1 PGR XPA BMP4 MYC CDH13 KRT8 CXCL5 DLC1 CYP27B1 IL6 CCL21 RIPK4 CXCR3 HMOX1 TIMP2 CD4 JUN HAS3 SH3GLB1 PLK1 MRGBP DEFB4A
RAP1A TYR PAX3 VEGFC MIR155 NOS3 ARG2 SELE H19 FCN2 HDAC2 VDR LAMP2 STAT5B F2RL1 HDAC1 BRCA2 AGTR1 IL36A BSG ADIPOQ CCR10 EXOSC10 CCR7 CADM1
JAK3 GNAS MIR20A CTNNB1 BLK XRCC3 PTPN6 KRIT1 CASP1 DRD2 NCAM1 ESR1 BRCA1 DNAJB1 BAP1 CIP2A TRAF3IP2 IL23A KDR LEP TLR3 MAG DICER1 MMP9 MATN2
CCL18 PRF1 TBXAS1 ATF2 NES HAS1 IL2 INPP5A PTEN CDK6 ADRA1A HDAC6 GLO1 CD70 TIMP1 SELPLG TCL1A KIR3DL2 SPI1 AHI1 POU4F3 SNAI1 BCL2 ERCC5 HCK
TP63 SOCS3 TP73 MMP2 AREG ADRA2C CCR6 ICOSLG MUC4 MIR125B1 IL17A PRKCA MYD88 CTF1 TP53 FSCN1 CTAGE1 LEPR MFGE8 ANGPTL6 TNFRSF19 CCL17 BRAF GSTP1 IL13RA2
NOS1 CD200R1 EGLN1 BCL2L1 CYP11A1 RASA1 TPSAB1 JUNB XPC NCSTN RUVBL2 JAK2 GZMB MPLKIP DCN OCA2 E2F7 KRAS DSC2 MIR125B2 ADCYAP1R1 PDCD1 IL18 CCL20 FASLG
TERT MSH2 CD40 IL1B LAMB1 IL2RA CCND1 KNSTRN CDKN2B F13A1 CD34 MIR365A TSLP CD22 NCOA3 TLE3 CASP10 XCL1 PTGS2 ERBB2 LEMD3 TRA IGF1 CCR2 TLR4
LGALS7 PTPRD CD3G RASSF1 POT1 CRTC1 CTLA4 ADORA3 MIR34A GLI2 IL10 SFN FGF2 BCL3 MKI67 ADAM15 VIPR2 LCN2 ATF3 EGFR RACK1 IRF4 GSTM1 PPP1R14A FXYD5
DMBT1 MC1R CCR3 IL1A MS4A1 MAPK1 IGF2 APEX1 CCN2 ATG5 IL22 CHGA IL4 ACKR2 APAF1 CDX2 UBE2L3 CCL2 NAV3 MIR214 LIF CCL11 PLCG1 HLA-A MMP13
TNFSF11 HYAL2 ERCC2 ERG BCL7A STAT5A MAPK14 PAX8 TYRP1 PROM1 EGF MAPK8 IL19 CALB2 NOTCH1 FGF7 KRT2 STAT3 HLA-G TRPM8 FOXP1 CR2 RB1 HIPK2 CKS1B
TREX1 CDKN2A KIDINS220 KCNH2 TLR7 IL15 KRT18 ZFP42 CCR4 IL3RA MME CXCR1 ITGB3 NPM1 IL17F MCM2 PSEN1 CAV1 IRAK1 MMP1 SQSTM1 HSPA5 WT1 CXCL13 GNLY
MIR21 SOX11 ADORA1 LGALS3 FLT1 TRB IL12B AKT1 NEWENTRY S100A13 HBEGF SATB1 PCM1 SOX9 CCR5 CFHR1 RELA NLRP3 IL32 LGALS1 LTF MMP12 CDKN1A MMP19 CHUK
HRAS KIT GATA3 MDM2 MET FAP ACE2 CLU HLA-DRB1 PLAG1 IL31RA ENG OSM JUP BAX CEACAM1 MCL1 IL1RN THBS4 VEGFA IGK FECH ANG PTPN11 TRPV1
NR1H3 TNFRSF1B ITGAV TLR2 CFH TIA1 CD163 S100A9 HLA-B FOXE1 ITGAM CD200 HDAC9 NFKB1 CYP2C19 RALGDS KLF6 PPARG PLS3 ICAM1 MECP2 CCL1 PEBP1 OSMR CENPF
LIMK1 BANF1 CLDN5 TYK2 MTAP GAS6 DPP4 C1QA LGALS2 CXCL12 NRAS SF3B1 CD40LG TNFRSF8 PON2
